Organism: Arabidopsis thaliana
Source: Gene Ontology annotations
Aspect: biological process
Evidence codes: IBA biological aspect of ancestor

Genes annotated directly: involved in, IBA (17):
- ACA.l (autoinhibited Ca2+/ATPase II)
- ALA2 (aminophospholipid ATPase 2)
- AT1G17500 (ATPase E1-E2 type family protein / haloacid dehalogenase-like hydrolase family protein)
- ALIS5 (ALA-interacting subunit 5)
- AT1G72700 (ATPase E1-E2 type family protein / haloacid dehalogenase-like hydrolase family protein)
- ALIS1 (ALA-interacting subunit 1)
- AT1G68710 (ATPase E1-E2 type family protein / haloacid dehalogenase-like hydrolase family protein)
- AT1G54280 (ATPase E1-E2 type family protein / haloacid dehalogenase-like hydrolase family protein)
- AT1G54320 (LEM3 (ligand-effect modulator 3) family protein / CDC50 family protein)
- ALA1 (aminophospholipid ATPase 1)
- ALA3 (aminophospholipid ATPase 3)
- AT3G25610 (ATPase E1-E2 type family protein / haloacid dehalogenase-like hydrolase family protein)
- AT5G46150 (LEM3 (ligand-effect modulator 3) family protein / CDC50 family protein)
- AT1G16360 (LEM3 (ligand-effect modulator 3) family protein / CDC50 family protein)
- AT3G13900 (ATPase E1-E2 type family protein / haloacid dehalogenase-like hydrolase family protein)
- AT1G26130 (ATPase E1-E2 type family protein / haloacid dehalogenase-like hydrolase family protein)
- AT3G27870 (ATPase E1-E2 type family protein / haloacid dehalogenase-like hydrolase family protein)

Further genes annotated to more specific terms (4):
- APG9 (autophagy 9 (APG9))
- AT2G04940 (scramblase-like protein)
- KMS1 (SNARE associated Golgi protein family)
- KMS2 (vacuole membrane-like protein)

GO term: phospholipid translocation
The movement of a phospholipid molecule from one leaflet of a membrane bilayer to the opposite leaflet.
Identifier: GO:0045332
Parent terms: is a phospholipid transport; is a lipid translocation
Child terms with annotated genes: plasma membrane phospholipid scrambling (4); aminophospholipid translocation (1)
